deficit
Homo sapiens, Harmonizome dataset GeneRIF Biological Term Annotations

Set type: biological term
Association: gene-biological term associations from literature-supported statements describing functions of genes
Measurement: association by literature curation

Genes (138):
HTR1B, SOD1, KCNIP4, NPPA, CHRNA4, BDNF, GRM7, FMR1, ANKK1, ASPM, ARG2, SYN3, GNAS, NTF3, XKR4, TPH1, SLC6A4, DRD5, SURF1, HIF1A, MYD88, PPARG, KCNC1, MAOA, TREM2,
ADAM10, SLC6A8, ADGRL3, OXTR, GABRA5, LRRK2, DRD1, HTT, ATXN2, MTHFR, RGS4, MIR375, GAD1, MAOB, GRIN2C, SLC6A3, GRN, CKMT1B, HTR1A, CALCA, TPH2, RAB11A, AKT1, BMP2, CDH13,
NTS, PSEN1, GRIN2A, PON1, INS, CHRNA7, SLC12A6, TRMT2A, DMD, CDKL5, DBH, CLOCK, TXN, VEGFA, NRGN, PDLIM1, TLR4, CORT, ATP13A2, MC2R, PDCD1, COMT, GABBR2, SLC6A2, GH1,
VAPB, STAT3, SNAP25, LMX1B, PAFAH2, DTNBP1, AVPR1B, GATD3, NYX, GLRA1, IL10, PARP1, RGS9BP, IL6, APP, DRD2, IL21, AICDA, STXBP5L, BRCA1, NOS1, PRTG, NF1, DUOX2, ADIPOQ,
SIRT1, SCN1A, GLO1, GABBR1, ADRA1B, PKP2, STS, EPB41, BLK, NUS1, MAPT, IGFALS, FAS, GBA1, TP53BP1, CCSER1, GLA, NRG1, PTGDS, DRD3, SLC4A4, BAIAP2, IGF1, GABRG2, SCO2,
DRD4, HCRT, HLA-DRB1, ADAM17, GRIN1, AQP4, OPRM1, APOE, S100B, GHRL, PIK3CG, ADRA2A, SHOX
